TGIF1 (TGFB induced factor homeobox 1)
Homo sapiens, ChEA3 tissue library, ovary

Content: genes co-expressed with the factor in samples of this tissue

Co-expressed genes (300):
RAB9A, MYL12B, RAB18, COQ10B, HSBP1, MICU1, MYL12A, VPS26A, LITAF, DCPH1, COPS4, TEX30, RAB11A, BDH2, CRYZ, NDUFV2, CLDND1, YPEL5, SUMO1, COMMD8, ARL6IP5, NOP10, BICC1, DYNLT1, RAB5A,
HSD17B11, GLRX3, DAD1, DERL2, RP1-95L4.4, IER3IP1, GPN1, OCIAD2, TES, TAF13, VEZT, ATP6V1G1, B4GALT4, HMGN3, PPIC, EEF1E1, NAA20, PDIA6, ACOT9, UBE2N, TCTN3, LAMTOR3, GSKIP, TMEM60, RAMAC,
ANXA3, ERO1A, ARF6, DUSP10, RBX1, PRDX3, RND3, SLC35A1, FAM229B, DGUOK, ZNF410, GNG5, ATP1B1, SARNP, TIMM23, SNX10, C14orf119, VPS35, CD58, ATP6V1D, ATG5, UBA3, IMMP2L, MATCAP2, MRPL39,
PSMG2, ABRACL, SLC17A5, SAP18, OSTC, CCDC126, PON2, PMAIP1, MIER1, SCOC, TXNDC12, CAPZA1, NCOA4, DERA, PTS, CXCL1, SOCS6, PRKRA, POLR1F, ARF4, GTF2B, PPP2R5C, RWDD3, NDUFV2P1, MID1,
SUCLA2, ARL5B, ELOVL7, OST4, MDH1, DSTN, REEP5, SCFD1, TIMM17A, C5orf15, SAT1, LGALSL, H3-3B, REEP3, ANXA7, ARFGAP3, CALM2, DPY30, KLHL13, GALNT14, HDDC2, ABI1, SHOC2, AK6, BABAM2,
IFT52, SRSF3, SRP54, AIG1, ZSCAN21, PHYH, RRAGB, ACTR10, IST1, GOLGA7, MRPS10, CDC123, BCL10, FAS, MAP3K8, CAPZA2, PIP4K2A, GGPS1, TMEM50A, DNAJA1, TCAIM, NDUFA12, CGRRF1, MRPS18C, GNPAT,
IQCK, C1GALT1C1, STAM, ITGB1, NHEJ1, PEX3, PSMA2, S100A11, ACP1, TMTC3, HERPUD1, HAVCR1, ATP5PBP2, ATP5MK, TXNL1, OTUB2, DMRTA2, SMARCE1, ZNF271P, C16orf46, NKIRAS1, AP5M1, NRBF2, FASTKD5, ARLN,
NPNT, MRPL50, UBE2L3, PSMB5, SF3B6, HIGD1A, ANAPC16, C6orf52, RTCB, TMEM242, TUBA1A, NBDY, VPS29, DLX5, MRPL44, NGDN, BROX, TVP23B, CLIC1, VTA1, OPN3, C12orf75, LMAN2L, RBBP9, ARPC3,
C1GALT1, ATP6V0E1, NDUFB3, ATAD1, HAUS1, IGFBP7, PSMA6, GLRB, TMEM14A, BRIX1, SRGN, SDHAF3, TCEAL9, LAPTM4A, CRIPT, SDCBP, SP9, CKS2, UFSP2, NDUFC1, OGFOD1, PSME2, MRPL33, GULP1, FBXO8,
RABL3, CNIH4, PIN4, NKX6-3, TGDS, TSPAN1, CXorf58, RPP30, LANCL1, CDC42, SLC71A1, NDUFAF4, ETHE1, BTBD10, ECHDC1, PTRHD1, SEC22B, CYSTM1, RPF2, SOX4, IVNS1ABP, SFT2D1, SRP19, DUSP14, ZFAND2A,
LDHA, SKP1, CCDC167, MTIF3, DRAM2, PSENEN, LRIF1, GPBP1, WASHC3, C4orf33, NDUFB4P8, BPGM, OGFRL1, ZNF114, MRPL47, PSMD10, GHITM, ZNF816-ZNF321P, CDK7, COPS2, SCIN, POMP, SMIM30, PPIL4, PSMA3,
CHP1, SHTN1, DNER, STT3A, UBE2B, NUDT15, EREG, FAM204A, HES1, XRCC5, ASCC1, MRPL22, MAPK6, SMU1, TM4SF1, TIMCC, CACUL1, SRP14, B3GNT5, FAM199X, MED4, ASAH1, CUL2, SMIM26, NT5C3A
